Gene list: placenta
Species: Mus musculus (genes given as human orthologs)
Database: Harmonizome dataset BioGPS Mouse Cell Type and Tissue Gene Expression Profiles
Description: The vascular organ in mammals except monotremes and marsupials that unites the fetus to the maternal uterus and mediates its metabolic exchanges through a more or less intimate association of uterine mucosal with chorionic and usually allantoic tissues; also: an analogous organ in another animal. (BRENDA Tissue and Enzyme Source Ontology, BTO_0001078)
Set type: cell type or tissue
Association: gene-cell type or tissue associations by differential expression of gene across cell types and tissues
Measurement: gene expression by microarray

High expression (974):
LIPG, KHNYN, PDIA5, NECTIN2, HTR2B, TINAGL1, SERPINE1, GCM1, PRAP1, SEC31B, ENTPD2, VHL, CITED1, TAF7L, INHBA, ARHGEF6, BAHD1, SLC6A2, SLC5A6, BCLAF3, HHIPL1, GUCY1B2, CSH2, AIF1L, GHRH,
GALNS, ALDH1A3, ITGB3, MAFF, VSTM4, TFRC, ANAPC13, TMEM140, C1orf21, SFRP4, GJB2, FAM90A1, ESX1, TFPI2, LBP, PLA1A, PAPPA2, STRA6, SLC23A3, RASSF8, SEC22A, RBMS2, LIFR, C8orf58, SLC13A4,
C1QTNF1, RASSF6, OLR1, AFP, TSPAN9, BBX, OR6S1, PEG10, IL1R2, KCNK5, SCT, NRK, TNFRSF11B, HTATSF1, SLC6A12, VNN1, SLCO2A1, ADAM19, HTRA3, PLF, VAX1, GPR50, ERVFRD-1, GZMH, PVR,
GNB4, TMEM37, SLC45A4, SEMA4C, KLHL13, IGSF9, SHISA3, PROCR, ESAM, HOXA13, MBNL3, QPCT, RGS3, GNS, CLN5, TOR1AIP2, PCYOX1, PLEKHH1, H19, ZSCAN4, NEUROG2, L3MBTL1, CASTOR1, FGFR1, SLCO4A1,
CALR, SLC2A1, MPZL1, BOK, CHST11, CITED2, DLG5, PDIA4, CREG1, MGAT1, AFAP1, ARF4, RARRES2, HTR5A, PRKCSH, PHF8, BSG, UBE2H, TMEM87B, ADAM10, FBXO10, TMEM150A, FGF2, TWSG1, ABHD6,
UBE2Q2, ATXN10, TRRAP, MORF4L2, ITGB5, KLK4, CTR9, WDCP, NID1, MRPS6, RAD51B, LRP8, MAGED2, STARD8, MC1R, ERLIN2, PEX5, F2RL3, HSD17B2, CCDC68, BCAP31, VWDE, COL4A2, F11, ARID5A,
TSC22D1, CUL7, RHBDD2, DAPK2, HSPA5, KCTD10, TNFRSF9, CDKN1C, RALB, EFNA1, SLC66A1, MAEA, MASP1, S100G, MMP11, HUS1B, ASB7, ADGRG6, SLC22A12, ITGA5, FNTB, AQP8, EDN2, HOXA10, C2CD2,
PGA5, GKN2, TMEM270, EVA1A, HAVCR1, FMR1NB, FBXO27, CLIC5, ATL1, FGB, GUCA2B, SLC38A4, MMP10, CCDC73, SLC22A3, AHSG, APOA2, APOA4, KLK15, GULOP, RASL11A, ACVRL1, F2, PDGFB, SLC25A47,
ALB, KCTD16, JUP, EPAS1, EGFL8, PXYLP1, LEPR, ACKR2, CDH5, TEAD4, BMP8B, PPP1R3F, ADGRF5, SLC7A1, TATDN1, LZTS2, LPAR2, SERPINB13, HILPDA, SH3TC1, SELE, COL4A1, SPACA4, SRD5A1, BATF3,
ANKRD37, SPATA45, DISC1, ERO1A, ITPK1, ZCCHC8, JADE1, SLC40A1, USH2A, AMOT, VAPA, FNDC3B, TDRP, SGCE, PLOD1, DENND2A, PEG3, ETS2, DLC1, ARHGEF16, SENP2, CCN6, EGFLAM, WBP1L, UBAP1,
PDIA3, SGK3, NEK6, EPS8L2, CTSK, USP53, TGM2, SEMA3E, TBC1D10C, OR8I2, FBXO6, PDGFRA, FBXL19, OIT3, BMPR2, LIMD1, FOXL1, ISG20, POLDIP3, SFRP5, OVOL2, ZNF316, PCDH12, IGF2, PRSS21,
PROS1, AAMP, GLMP, FXYD6, TRAM2, NOSIP, ZKSCAN2, LAMB2, MAGED1, RBMS1, DDB1, HSD11B1, ARMC9, CD151, OR2T8, TXNDC12, TRIM26, ARRDC3, CYB5R3, CSF1R, PDGFRB, SLIT1, UACA, PPARG, PTBP3,
OR51T1, FN1, IGF2R, LGMN, PRG1, RALBP1, ADGRG1, NRBP1, CUL4B, FOXS1, KLF8, TJP1, STAG1, KNG1, ST8SIA2, ITGA3, FCRL5, APOA1, CYP17A1, SAMD8, FLT1, ADAMTS15, C11orf52, NAGLU, SCNN1B,
SPP2, CD68, C19orf25, CSTL1, RBP4, SLC38A1, CUZD1, SLC16A9, SLC34A3, SLC30A2, PDZD7, PLEKHA7, DNASE1L3, AFAP1L2, SEMA3F, A2M, LRRN4, PGF, TMEM108, PRKCQ, APOB, ZBTB10, INHBB, CLDN2, SPSB1,
LEAP2, PPP1R15A, H6PD, ADM, AKR1C3, TRMT9B, FOXN4, PROC, GC, PRAMEF12, ACER2, IGFBP1, A4GALT, ZNF655, BCAR1, SHANK2, USP18, SACK1C, PNLDC1, FERD3L, LAMA5, FOXQ1, CSH1, PTPRU, NHLRC3,
CLIC4, HS3ST1, P4HA3, THBS2, MMP12, KAZN, CREBL2, NPHP3, MSGN1, GADD45G, RAB24, APOM, SPRR2F, ZBTB32, ALX4, PLCL1, PLEKHG1, PLAGL1, RFFL, PLA2G7, HBP1, DNAJB11, HEXA, FUT8, ACP7,
TSPAN14, RHOU, RPS6KA6, MARK3, GNAI3, INTS10, SLC43A2, PGC, AFAP1L1, P4HA2, GGN, FLNB, KRT7, HS6ST3, CXCR2, UBTD1, NDUFB2, CRIM1, CSRNP1, SLC22A5, TANGO6, UNC50, ARHGAP42, TSG101, HGSNAT,
SERINC5, RFLNB, CREB3L2, VLDLR, GPX3, PHACTR4, CTDSPL, FERMT2, ITGAV, SEL1L, ARHGEF5, B4GALT1, SERPINB3, CHST8, TPP1, LRRC1, GCGR, STAU1, LGALS9, M1AP, SUPT5H, AMZ1, PODXL, RBP1, CSNK1D,
ESYT2, CSTB, DDHD2, JADE3, GP1BB, IER3, KANK1, PIGT, HOGA1, BCAR3, CFAP44, DUSP5, GATM, NFKBIL1, PSEN1, NSD1, HTRA1, ITIH2, ADAMTS2, FRMD6, ZFYVE21, BDKRB2, PLPBP, OR52M1, PXK,
LASP1, COLQ, CSF1, CHST3, OR2D3, RYBP, PKD1L3, TGFBR3, SORBS3, BMP8A, GTF2B, GGTA1P, EMX2, DOK7, FTL, FABP3, TOR2A, PPFIBP2, LAMC1, TMEM115, POLG, KRT18, PIK3C2B, LATS2, VTCN1,
CXCR1, MNMIP1, RHOC, PIK3CB, ELL, CBX7, PAMR1, SOX14, C14orf93, MTA3, DAG1, ST3GAL1, ARHGEF37, ZXDA, PIGG, CMKLR2, CCL27, LAS1L, MAFK, HBZ, ASIC3, MMP7, TGFB2, NAT9, PAX8,
PHETA1, FOLR1, CDR2L, IL2RB, APOBR, PLAC1, TGM1, CDA, PABIR2, DNAI7, ADA, NCMAP, ATF3, TREM2, LAMA1, LRP2, IGSF23, MORC4, HOXA11, MEDAG, CDX2, ZXDC, NPPB, HKDC1, B3GNT7,
PCDHB11, SPATA1, MTUS1, INSC, AMPD3, MFGE8, SRI, TNS2, PLBD2, HAND1, OR13F1, ARL13B, PSMD8, KCTD20, SLC33A2, FNDC3A, YBEY, TMEM100, CHRNG, DUSP16, TMEM125, TEX264, ABCA6, C4orf17, CCDC178,
CDC73, SLC36A4, KLHDC1, ANKRD17, PLGRKT, PSAP, PROSER2, PARM1, LCOR, ADAMTS5, PRSS8, HDGFL1, BPI, SLC52A3, ERCC1, FSTL3, INF2, PLAC9, TAFA3, PDE10A, SGK1, OXA1L, TMSB10, S1PR2, IRAK2,
PLPP1, MUC13, PLEKHF2, CCL4, DEGS2, SULT1E1, RALGDS, USP9Y, LONRF3, EPM2A, PDILT, RUFY4, PWWP3B, PALS1, SLC35F5, GPR150, SPATC1L, PIGH, SERPIND1, UBA6, IL6ST, NDRG1, DHRS9, FAM219A, MUTYH,
GM2A, NPPC, FRS2, RNF216, PIP4K2C, CRYAA, KREMEN1, SNX1, DSG2, TNFSF9, MAP4K5, SYT15, CTNS, ERRFI1, RETNLB, LIMK2, SELENON, NDST3, STKLD1, ADAMTS20, PHF13, GARRE1, CD63, LAMP1, PXN,
BSDC1, GCNT2, CHIC2, F2R, UBC, SLC26A5, OR10G7, COL11A2, PRSS37, TAB3, ILK, TF, PLOD3, LNX2, JDP2, RBBP7, KRTAP10-7, CRAMP1, SLC7A5, ADAMTS1, KRT8, PRR29, ELP1, SLC20A1, IST1,
MYADM, ASIC4, TRPC7, GALE, GLIS1, TMEM165, JCAD, GADD45B, ANGPTL7, SHB, PKHD1, PRDX4, TNS4, RAB40C, P4HA1, PALM2AKAP2, NTN5, CANX, NIPAL1, SLC39A8, ABCA1, CMTR1, CA4, TLL1, SERPINA1,
CREB3L1, SLC8B1, SLC6A3, ZFPM1, HSD3B1, CENPT, CFI, ALAS2, DLX3, SLC39A4, PLA2G12B, CTTNBP2NL, BST1, GJA4, FRMPD1, MRC2, ABHD2, SBSN, ZMAT1, ATP8B1, VSIG2, CDHR5, DYSF, ANGPT4, DDI1,
MIA2, TCF20, NPC1, NOS2, ANGPT2, CALD1, MINDY4, GPR45, COL22A1, BST2, LRP5, PTPN12, GATD1, TRIAP1, CD109, EXOC3L4, BTBD3, APMAP, TCF15, ENPP7, ASIP, CNNM3, ADORA2A, NUB1, GCK,
KIT, NT5E, ARID5B, ARVCF, ESPNL, AGXT, TAS2R7, AGFG1, MTMR4, WFDC1, NCSTN, SLC7A8, CRYAB, FGD6, MRPL43, QPCTL, KCTD6, NPC2, CLDN1, BNIP3L, LRRC41, LHB, CTNND1, TCHHL1, SYNE4,
MUSTN1, MSX2, DNASE1L1, HIF3A, CCN2, RAB15, FHL2, FGF11, MITF, OR10G2, GNG11, DNAJB8, TBL1X, C1QL4, PIAS4, ANXA3, MAN2A1, LUM, CD82, IL17RB, FAM228B, PDE3B, PCGF5, C6, SLC22A4,
LGALS3BP, CLDN18, NBL1, SPARC, KBTBD12, APRT, GSKIP, C17orf107, SMCO1, ARHGEF3, OPN5, CEBPB, PTTG1IP, STK38L, OR7C1, PCDHA12, ANXA4, TMEM209, FBXW9, TULP1, MTNR1B, CSRP1, P4HB, RAB31, FBXO42,
GPR107, IDUA, LY6G5C, PLVAP, PELI3, OR4N5, GABRR3, EMC3, CLN6, ZCCHC13, CD70, PSPN, PRH1, ARHGEF18, KCNK15, CHRNA1, HSPG2, ATP7A, SLC39A13, SLC12A9, TMEM59, NOCT, THBD, NPB, SFMBT2,
KLF6, EMC7, CCDC117, WEE1, UNC5B, CHRNA2, IPPK, PEX26, LIMS2, SLC35G6, ATP6V0A4, NUCB1, FCGRT, SGK2, PTGS2, BEND4, VGLL3, LMCD1, PLA2G4E, APOC2, CEACAM20, PLA2G4D, CLDN4, GGT1, KRT19,
GJB3, SOX17, LYRM7, PARD6B, SLC51A, PSCA, CUBN, FAM89A, SLC7A9, LOX, NOSTRIN, TFAP2C, TRIML1, SMTNL1, ACVR2B, MSLN, CLRN3, SLC18A1, ZP2, ABHD1, LPCAT2, ZFYVE26, SLC38A12, CASKIN1, SPATA33,
WT1, TMEM106A, ACE2, ZFP82, PRODH, CERCAM, PTH1R, OPN1MW, TEC, OR6K6, TEX47, DSPP, WWC1, CACUL1, KCTD19, ARFGEF1, GZMM, STARD3, CRB2, ASCL1, ADGRA3, MOSPD1, PLAUR, OR52I2, CHCT1,
IFNA2, SFI1, DLL4, ARHGAP10, RPN2, ACTL7A, RAB9A, TNFRSF1B, LUZP1, GRB10, LOC101928991, ERCC4, PRM1, MANBAL, MMEL1, CTTN, SENP5, SCGB1A1, ATP8B2, GARIN5B, DECR2, CEP350, TCN2, NAGA, GPR20,
CLDN14, RNF128, CLPTM1, MYO10, CTNNB1, RASD1, CMTM2, GBA1, VILL, GRPEL1, FSHB, DEGS1, WDFY2, FOXE3, CLEC1B, SLC16A12, PRDM12, GOLT1A, PKP2, RMP64, DPP7, ELF1, PISD, PLAC8

Low expression (531):
CNOT11, CRBN, DIS3L, KCTD18, SERBP1, VPS9D1, SLITRK2, RSRC1, STAT4, EWSR1, ZNF569, ADAM21, CSRP3, CNNM4, RBM14, NFS1, ECSIT, ZNF76, MOCOS, MRPS30, FKBP4, CIPC, LIME1, METTL5, TIMM8A,
UCHL5, RPL27A, NSUN4, VPS33A, MZT2A, POPDC2, DCDC2, C4orf46, ATP11C, KSR2, DRC5, RPP25L, SF3B2, RNF187, POLD2, MRPS33, PAM16, MRPL13, CD22, MRPS15, DPY30, SIAH2, PPA2, TRPV4, NOB1,
DMAC1, VDAC2, PRPF31, KPNB1, CSTF2, NPHP1, MRPL28, ANKRD28, ZFAND1, SRM, MRPL21, SOD2, AP5M1, CYB5D2, SREK1, NOTUM, MRPL18, DNAJC15, ZFP41, DNAJC12, SRSF6, UBE2I, DICER1, ABCB7, BCS1L,
MRPL42, RPA1, NDUFA2, ELAC2, CCDC12, ZNF180, SLC22A14, ATP5MJ, ZCCHC17, PARK7, AKAP11, COLGALT2, BABAM1, RANBP1, PRKDC, AKR1B1, HNRNPH2, NOP10, TRIT1, MEFV, ADK, SRSF3, RNF151, CFAP97, RFX7,
PSMC3, SMG9, KAT6B, BTBD1, OLA1, BLTP3A, NDUFS8, TMEM177, DNAJC7, E4F1, NDUFS4, CCNH, WDR13, WHRN, TFB2M, AP4S1, MMUT, LMO4, ATP5ME, CHD9, MAT2A, LRRFIP2, NUDT19, UTP6, DCAF1,
SMC1A, HYLS1, RNF146, MPND, PTCD3, SENP7, SSTR4, MVK, CNGA3, TNRC6B, ATP5MF, LAMTOR4, TUSC1, KRT71, COX7B, ALKBH7, RXRB, ATP5PB, ANP32A, PPIL2, ALKBH6, KCNH7, SWI5, CLNS1A, PPA1,
PLEKHM2, CHCHD7, HGH1, CCDC97, DPH6, SUMO1, MCMBP, PHF1, RNF5, COX7A2, XYLT2, ATP5PO, NUDT2, VBP1, PEBP1, BTF3L4, LRPPRC, DMBX1, USP10, PCCA, ATP5F1A, TTBK2, INO80, CAMTA2, NINJ2,
PNKD, CS, PTCD2, NANP, MED30, PHTF2, UQCRC2, RAD50, NDUFB5, DUS3L, ARPP19, PPM1B, UBA1, TSC2, ATPAF2, NAP1L1, IRF2BP1, EIF2B5, TSEN2, IFT122, DALRD3, KCP, MRPL44, PANK2, COX5B,
H2AZ1, IFT38, FMC1, GPHN, ZNHIT3, COQ9, UTP25, FAM110D, NDUFB7, PLXNA3, HEATR1, ZMAT5, ILF2, URI1, NDUFS7, IDH3G, NUDT3, NDUFB11, ZNF799, UQCRFS1, IDH3B, PDK3, TNFRSF4, ECD, DNAJC30,
PA2G4, UTP4, NXT2, CDK2AP1, HSD17B10, LYRM9, MRPS27, ELMOD3, VWA8, COX20, EIF3I, PPP2R2A, NAA38, DNAJC9, IMPA1, COG8, OAZ1, NDUFB3, KXD1, HMGB3, AKAP6, HACE1, CWC15, AURKAIP1, GFI1B,
GPATCH11, ATP2A2, MZT1, CYCS, RAP1GDS1, LUC7L3, TAF2, KANSL1L, CIART, VAMP7, ATP11B, PCMTD1, CCAR1, MEPCE, GUK1, DPP8, RUFY1, COX6C, CNGA2, SRRT, MAPK12, CYC1, KBTBD4, MARK4, PSMB4,
TOMM6, UBTF, SYNJ2BP, RPL13A, IDI1, TSLIG3C, PDCD10, MACIR, TAMM41, CPZ, NDUFA5, CEP20, NDUFS5, DPF2, NDUFB4, RACGAP1, GTF3C2, PNN, TEF, QDPR, OTUD7A, SDHB, ITFG2, MRPS24, GTF2I,
TM7SF2, FBXO46, CYP4B1, PHB1, TFIP11, APEX1, HACD3, MRPL46, RPUSD1, CPNE2, PRPSAP2, NDUFA10, TUBA4B, PEAR1, MED28, WDR73, QTRT1, VPS13B, GTPBP1, TOMM40, TRAPPC5, NQO1, PHKA1, NFRKB, FPGT,
NDUFC2, C3AR1, OGT, SUDS3, SFXN5, ANP32E, NDUFV2, FAM204A, MAJIN, RELCH, BCAS3, IPO5, CC2D2A, BCCIP, AKR7A2, DBP, PRKCA, UQCR11, MAPK9, OCRL, PSMB6, ZNHIT2, REV3L, CISD2, LSM7,
CLSPN, NR4A1, ZNF580, UCP1, DDT, HDGF, NDUFA13, HARS2, MCCC2, SSB, ACOT7, PRPS1, RTL5, ITGB1BP2, YLPM1, SLC25A5, PKMYT1, CAMSAP1, PITPNB, COPS7B, SUPV3L1, PRPF39, TRUB1, ABCB6, SF3B3,
MEI1, ATPAF1, POLR2L, NDUFS1, RNPC3, CCNC, SRPK2, ENO4, ARL5C, DCAF8, GNG10, CADM1, PHPT1, PARP2, NDUFB10, LEFTY1, GSTP1, SH2D2A, TMEM141, ZNF280C, TTYH3, INTS1, DDX1, DTX4, REX1BD,
CREB1, UBE2D1, ZDHHC2, NUDT14, UNC13B, SLC9A4, UQCRB, HDDC2, CST6, WDR83, DPH3, XPOT, PSMC6, UQCRC1, HOOK1, UBN2, FBXW5, ELOC, SYNCRIP, SLC25A14, ATL2, CYB5B, NGRN, MLYCD, PNISR,
C1orf50, WRAP53, AKAP8L, GNPAT, BBS2, NUCKS1, EIF4EBP1, GPAT4, NXF3, HIBCH, HTR3A, TADA2B, AZI2, ESF1, ST6GALNAC6, SDHAF4, ERMP1, IARS1, CSTF2T, SDHA, CFAP298, SET, ATP5F1B, FASN, ABHD14A,
TWF2, BCKDHB, FAR1, PEX1, CDC14B, G3BP2, DRG2, SIRT3, UROD, SELENOO, DMAC2, NDUFA6, DDX39B, AKAP8, ZMYND11, XTBD1, DENND6B, LRRTM1, RUVBL1, MTHFD1, NOLC1, ZNF746, ANKRD49, GINS4, UPK2,
ELOVL6, GABRB1, CLUH, CADM3, VDAC3, COL10A1, CCDC28B, PDP1, TFB1M, CHCHD3, MRPS25, OR10W1, SHROOM4, NUP133, CNOT10, PPID, PYGB, AVP, CSNK2B, GTPBP3, OAS3, NAA11, DGCR2, GPT, NME3,
DCAF7, PIP4P2, KLHL7, PSMB3, TEPSIN, PRMT1, SNX13, ERI3, TMEM126A, BEST3, MMP19, CUL5, VARS2, ZHX1, KIF5B, RBX1, GTF3C1, HSPE1, ZNF804B, SLC1A3, ZNF638, KCTD13, TMEM250, UFC1, ACTR8,
ZBTB18, FBXO9, PI4KB, TRIM39, CFAP96, ATP5MC2
